positive regulation of spindle assembly
Danio rerio, Gene Ontology annotations

Any process that activates or increases the frequency, rate or extent of spindle assembly.

Identifier: GO:1905832
Synonyms: positive regulation of bipolar spindle biosynthesis; positive regulation of bipolar spindle formation; positive regulation of spindle biosynthesis; positive regulation of spindle formation; up regulation of bipolar spindle biosynthesis; up regulation of bipolar spindle formation
Parent terms: is a positive regulation of cytoskeleton organization; is a positive regulation of cell cycle process; is a regulation of spindle assembly; is a positive regulation of organelle assembly
Regulates: positively regulates spindle assembly
Aspect: biological process
Evidence codes: NAS non-traceable author statement

Genes annotated directly (2):
- sass6 (SAS-6 centriolar assembly protein): involved in, NAS PMID:17576815
- stil (STIL centriolar assembly protein): involved in, NAS PMID:17576815

Complexes and other annotated entities (1):
- CPAP-STIL complex: involved in, NAS PMID:17576815
